microRNA set: Ppif
Species: Mus musculus
Database: miEAA, NPInter mature

microRNAs (14):
mmu-miR-34b-3p, mmu-miR-1190, mmu-miR-1960, mmu-miR-34c-3p, mmu-miR-449a-5p, mmu-miR-23b-3p, mmu-miR-21a-3p, mmu-miR-34a-5p, mmu-miR-449b, mmu-miR-370-3p, mmu-miR-23a-3p, mmu-miR-431-3p, mmu-miR-449c-5p, mmu-miR-298-5p
